insulin receptor internalization
Danio rerio, Gene Ontology annotations

A receptor-mediated endocytosis process that results in the movement of an insulin receptor from the plasma membrane to the inside of the cell.

Identifier: GO:0038016
Parent terms: is a receptor internalization
Aspect: biological process
Evidence codes: ISS sequence or structural similarity

Genes annotated directly (1):
- lmbrd1 (LMBR1 domain containing 1): involved in, ISS
